Organism: Homo sapiens
Source: ChEA3 tissue library, lymphatic
Content: genes co-expressed with the factor in samples of this tissue

Co-expressed genes (300):
SAG, ZNF843, ZNF556, ELOCP33, MTCO1P25, RP11-77H9.1, CTC-539A10.7, RP11-566K19.12, RP1-34L19.1, AL354828.1, MOBP, SLC19A4P, RP11-209M4.1, RP11-503N18.5, MRPS17P1, DISP2, KCNA7, RP11-339B9.1, BNIP3P37, LDHBP1, AC016712.1, RP11-382D8.5, RP11-586D19.1, HAP1, CFAP97D1,
ATP1A4, CYP4F8, RP11-804M7.1, MGC2752, IZUMO2, PRR19, AC110926.4, KRTAP9-6, AC073065.3, AC074019.2, RP11-809N15.3, TERB1, NANOG, CFAP107, PMCHL1, RPS20P22, BEND2, BOLL, LRRD1, CEACAM22P, TSPAN10, SLC28A2, YWHAQP5, RP11-310N16.1, AC005176.2,
BNIP3P28, KLB, TMPRSS11BNL, MS4A10, RP11-294O2.1, AC008686.1, HYPK, RPS6P20, IGHVII-44-3, SPATA31C1, MPLKIP, RPS2P45, CDHR4, XXBAC-BCX105G6.12, KIF6, FRG2, NEK5, NPAP1P3, IGHVII-30-43, AC012454.4, RP11-208P4.1, MKRN9P, PDE11A, FOXL2NB, OR7E94P,
CACNG8, RAD9A, AL353898.1, WNT9B, ZNF157, RP11-597G23.1, HMGB1P39, ATP1B4, MTND2P12, CTC-543D15.1, INGX, STAC2, POU5F1B, UQCRHL, GSDMA, B3GNT6, RP11-229P13.2, RBM22P2, PRR27, GSTT4, RP11-691N7.6, RP11-486A14.1, ADGRD2, MTFMT, FRRS1L,
TRIM72, ZNF713, CA6, RP11-346I3.2, LRRC37A7P, ZC3H8, P2RX5-TAX1BP3, SLC25A21, DIRAS2, ZNF793, RPL21P135, PCDHB1, PDE6A, PLA2G2C, BCL2L15, RP11-820K3.2, CIBAR1P2, RIPPLY3, AGBL4, RP11-624J6.2, RP11-473P24.2, C2orf81, DEGS2, DDX50P1, ZIM3,
CMB9-22P13.1, NOS1, TMEM130, TMEM145, MOGAT3, RP11-231P20.2, HNRNPA1P40, EFCAB5, RHBG, CYP3A43, HNRNPA3P15, AK7, RP5-1000K24.2, RP11-531F16.3, CYP20A1, RP13-93L13.2, ZIK1P1, RPL29P25, CNOT4, PSMD10P2, RNF222, NACA4P, LIN28A, ZNF321P, MEIOC,
TSSC2, ZBTB8B, LRRC37A5P, PRSS40A, S1PR2, LRRC57, SLC52A1, PPP5D1P, TUBD1, CARM1LP, FBXO48, CNNM2, KLC3, ST18, GTF2IRD2, SLC35E3, RP11-307A17.2, AARD, FUT2BP, RTBDN, SMIM31, ZNF90, OPRD1, CA14, MAS1,
CTD-2542C24.2, GOLGA6L1, ATG10, ABHD1, MTND4P30, AC010886.2, CREG2, PNPLA1, FBXO36, AC005281.1, PRR23C, TMEM78, MTCO3P21, RP11-44D5.1, SLIRP-OT1, PPIAL4G, SH2D3A, TMEM52B, PANO1, FBXW10, NDE1P2, ORC6, C2orf80, RP11-570L14.1, FSCN3,
VSNL1, CATSPERG, RP11-266I3.1, RP11-344H11.5, COX6B2, NPM1P8, NPFFR1, PCDHA9, RP1-182O16.1, RP3-476K8.4, RNFT2, RPLP1P11, RPS15AP25, FOXI3, PTMAP2, SLC5A5, RP11-270M14.1, RP11-1099M24.7, HSP90AB6P, CTC-260F20.3, YAF2, SPACA7, PAAF1, C12orf43, CD300LD,
LYRM7, CYP27C1, GDPGP1, HMGB1P12, MINAR2, SEPTIN7P7, IAPP, H3-5, TMEM266, NYAP2, MAGEA10, TMEM105, IZUMO1, AC019109.1, HNRNPKP3, LRRFIP1P1, CTC-479C5.12, PCDHA10, SLCO1A2, TMEM236, CACNG2, RPL10P1, RP11-331G2.6, RP11-543E8.2, RP11-644F5.10,
CTC-661I16.2, SPINK9, RPS23P7, RP1-102G20.2, RP11-365F18.3, RPL39L, CCDC158, RP3-510O8.3, RP5-837J1.1, METTL22, KLHL33, CFAP74, HYKK, CHST5, HNRNPA1P54, AP000568.2, ZNF570, RP11-428G5.7, PCDHA4, NEUROD1, PIN4P1, TATDN3, RP3-393E18.1, IHO1, CCDC122,
C2orf68, PABPC3, HSD17B13, HMGB3P11, ACTG1P9, NAP1L6P, RPLP0P2, RPL32P3, SLC14A2, RPL21P75, RP11-386I23.1, GFRAL, BORCS8, LRTOMT, ATAD3C, SPACA9, GPR12, RP4-570O12.2, RP11-15G8.1, HDIP1, MOG, FTLP10, RP11-163E9.1, ZFP42, TRIM73

Transcription factor: CRX (cone-rod homeobox)
